Organism: Mus musculus
Source: Gene Ontology annotations
Aspect: biological process
Evidence codes: IDA direct assay; IEA electronic annotation; IGI genetic interaction; IMP mutant phenotype; ISO sequence orthology; ISS sequence or structural similarity

Genes annotated directly (6):
- Cd200 (CD200 molecule): involved in, ISO
- Cd200r1 (CD200 receptor 1): involved in, IEA; ISO
- Dagla (diacylglycerol lipase, alpha): involved in, IMP PMID:26779719
- Ptgs2 (prostaglandin-endoperoxide synthase 2): involved in, IDA PMID:29662056
- Sphk1 (sphingosine kinase 1): involved in, IMP PMID:29662056; ISS; ISO
- Tnfrsf1b (tumor necrosis factor receptor superfamily, member 1b): involved in, IGI with Cx3cr1 (occurs in microglial cell; occurs in spinal cord; occurs in microglial cell; occurs in spleen; regulates T cell proliferation) PMID:28052249

Genes annotated directly: involved in, IEA (4):
Cd200r1l Cd200r2 Cd200r3 Cd200r4

Further genes annotated to more specific terms (31):
Ttbk1, Kcnn4, Lrrk2, Tafa3, Atm, Ldlr, Mmp8, Igf1, Ctsc, Ifnb1, Nr1d1, Ccr1l1, Ttc1, Hspa4, Cst7, Ccl5, Clec16a, Mapk3, Trem2, Grn, Csf1r, Mapk1, Plcg2, Ccr1, Nupr1,
Sbno1, Cd200l1, Calhm2, Stap1, Syt11, Cx3cl1

GO term: regulation of neuroinflammatory response
Any process that modulates the frequency, rate or extent of neuroinflammatory response.
Identifier: GO:0150077
Parent terms: is a regulation of inflammatory response
Regulates: regulates neuroinflammatory response
Child terms with annotated genes: positive regulation of neuroinflammatory response (18); negative regulation of neuroinflammatory response (15); regulation of microglial cell activation (18)
